GO term: glutamate-gated calcium ion channel activity
Species: Canis lupus familiaris
Database: Gene Ontology annotations
Description: Enables the transmembrane transfer of a calcium ion by a channel that opens when glutamate has been bound by the channel complex or one of its constituent parts.
Identifier: GO:0022849
Parent terms: is a glutamate-gated receptor activity; is a ligand-gated calcium channel activity
Aspect: molecular function
Evidence codes: IEA electronic annotation; ISS sequence or structural similarity

Genes annotated directly (2):
- GRIN1 (glutamate ionotropic receptor NMDA type subunit 1): enables, ISS
- GRIN2B (glutamate ionotropic receptor NMDA type subunit 2B): enables, ISS

Genes annotated directly: enables, IEA (4):
GRIK2, GRIK3, GRIN2A, GRIN2D
